Organism: Mus musculus
Source: Rat Genome Database disease ontology annotations
Evidence codes: EXP inferred from experiment; IEP expression pattern; IMP mutant phenotype; ISO sequence orthology

Genes annotated directly (88):
- Dmd (dystrophin, muscular dystrophy): ISO from ClinVar PMID:25741868
- Ptpn11 (protein tyrosine phosphatase, non-receptor type 11): ISO from ClinVar PMID:15520399
- Ins2 (insulin II): ISO from CTD PMID:1324617
- Ifih1 (interferon induced with helicase C domain 1): ISO from ClinVar PMID:25620204
- Igf2 (insulin-like growth factor 2): ISO from CTD PMID:3185662
- Tab2 (TGF-beta activated kinase 1/MAP3K7 binding protein 2): ISO from ClinVar PMID:25741868
- Gtpbp3 (GTP binding protein 3): ISO from ClinVar PMID:25741868
- Agtr2 (angiotensin II receptor, type 2): ISO PMID:18328310
- Hnf4a (hepatic nuclear factor 4, alpha): IMP PMID:17407387; ISO PMID:18268044
- Ppara (peroxisome proliferator activated receptor alpha): ISO from CTD PMID:16777972
- Tango2 (transport and golgi organization 2): ISO from ClinVar PMID:25741868
- Pogz (pogo transposable element with ZNF domain): ISO from ClinVar PMID:25741868
- Glud1 (glutamate dehydrogenase 1): ISO PMID:10636977
- Nsd1 (nuclear receptor-binding SET-domain protein 1): ISO from ClinVar PMID:25741868
- Klhl7 (kelch-like 7): ISO from ClinVar PMID:25741868
- Oxct1 (3-oxoacid CoA transferase 1): ISO from ClinVar PMID:25741868
- Rarb (retinoic acid receptor, beta): ISO from ClinVar PMID:25741868
- Fars2 (phenylalanine-tRNA synthetase 2, mitochondrial): ISO from ClinVar PMID:25741868
- Gigyf1 (GRB10 interacting GYF protein 1): ISO from ClinVar PMID:25741868
- Cyp21a1 (cytochrome P450, family 21, subfamily a, polypeptide 1): ISO from ClinVar PMID:20080860
- Vwf (Von Willebrand factor): ISO from ClinVar PMID:16985174
- Creb1 (cAMP responsive element binding protein 1): IMP PMID:11557984
- Gsr (glutathione reductase): ISO from CTD PMID:20620209
- Pus7 (pseudouridylate synthase 7): ISO from ClinVar PMID:25741868
- Fbp1 (fructose bisphosphatase 1): ISO from ClinVar PMID:25741868
- Atp5f1d (ATP synthase F1 subunit delta): ISO from ClinVar PMID:29478781
- Gli2 (GLI-Kruppel family member GLI2): ISO from ClinVar PMID:25741868
- Kcna2 (potassium voltage-gated channel, shaker-related subfamily, member 2): ISO from ClinVar PMID:25741868
- Dpagt1 (dolichyl-phosphate N-acetylglucosaminephosphotransferase 1): ISO from ClinVar PMID:22742743
- Phka2 (phosphorylase kinase alpha 2): ISO from ClinVar PMID:25741868
- Agrn (agrin): ISO from ClinVar PMID:25741868
- Gpx3 (glutathione peroxidase 3): IEP PMID:21738719
- Il1b (interleukin 1 beta): ISO from CTD PMID:1884014
- Crh (corticotropin releasing hormone): ISO PMID:12606499
- Pgap1 (post-GPI attachment to proteins 1): ISO from ClinVar PMID:25741868
- Map2k1 (mitogen-activated protein kinase kinase 1): ISO from ClinVar PMID:25741868
- Chd7 (chromodomain helicase DNA binding protein 7): ISO from ClinVar PMID:22461308
- Ahr (aryl-hydrocarbon receptor): ISO from CTD PMID:34848246
- Ago1 (argonaute RISC catalytic subunit 1): ISO from ClinVar PMID:25741868
- Ins1 (insulin I): EXP from CTD PMID:18545258
- Ppp1r3a (protein phosphatase 1, regulatory subunit 3A): ISO PMID:9814479
- Bap1 (Brca1 associated protein 1): ISO from ClinVar PMID:25741868
- Mttp (microsomal triglyceride transfer protein): ISO from ClinVar PMID:25741868
- Col5a2 (collagen, type V, alpha 2): ISO from ClinVar PMID:25741868
- Epo (erythropoietin): ISO PMID:19211168
- Cyp2c65 (cytochrome P450, family 2, subfamily c, polypeptide 65): ISO PMID:15963101
- Abcc8 (ATP-binding cassette, sub-family C member 8): ISO from ClinVar PMID:10204114; ISO PMID:18776135
- G6pc1 (glucose-6-phosphatase catalytic subunit 1): ISO from ClinVar PMID:25741868
- Nsd2 (nuclear receptor binding SET domain protein 2): ISO from ClinVar PMID:23823660
- Pik3r1 (phosphoinositide-3-kinase regulatory subunit 1): IMP PMID:9988280
- Ndufaf5 (NADH:ubiquinone oxidoreductase complex assembly factor 5): ISO from ClinVar PMID:25741868
- Cacna1c (calcium channel, voltage-dependent, L type, alpha 1C subunit): ISO from CTD PMID:15454078
- Pnmt (phenylethanolamine-N-methyltransferase): ISO PMID:15494609
- Ddx3x (DEAD box helicase 3, X-linked): ISO from ClinVar PMID:22722829
- Tnf (tumor necrosis factor): ISO from CTD PMID:8774068
- Hmgcs2 (3-hydroxy-3-methylglutaryl-Coenzyme A synthase 2): ISO from ClinVar PMID:25741868
- Grin2b (glutamate receptor, ionotropic, NMDA2B (epsilon 2)): ISO PMID:20056114
- Insr (insulin receptor): ISO from ClinVar PMID:29082893
- Akt2 (Akt serine/threonine kinase 2): ISO PMID:21979934
- Ankrd11 (ankyrin repeat domain 11): ISO from ClinVar PMID:25741868
- Gck (glucokinase): ISO PMID:9435328
- Kcnj11 (potassium inwardly rectifying channel, subfamily J, member 11): ISO from ClinVar PMID:27908292
- Ca5a (carbonic anhydrase 5A): ISO from ClinVar PMID:25741868
- Ercc6 (excision repair cross-complementing rodent repair deficiency, complementation group 6): ISO from ClinVar PMID:25741868
- Prl (prolactin): ISO PMID:16617309
- Hnf1a (HNF1 homeobox A): ISO from CTD PMID:15787664
- Tbx19 (T-box 19): ISO from ClinVar PMID:25741868
- Th (tyrosine hydroxylase): ISO PMID:16396986
- Kcnv2 (potassium channel, subfamily V, member 2): ISO from ClinVar PMID:17896311
- Pnpo (pyridoxine 5'-phosphate oxidase): ISO from ClinVar PMID:19759001
- Pik3ca (phosphatidylinositol-4,5-bisphosphate 3-kinase catalytic subunit alpha): ISO from ClinVar PMID:22209294
- Sod2 (superoxide dismutase 2, mitochondrial): ISO from CTD PMID:20620209
- Ucp3 (uncoupling protein 3 (mitochondrial, proton carrier)): ISO PMID:10935638
- Brat1 (BRCA1-associated ATM activator 1): ISO from ClinVar PMID:22279524
- Ranbp2 (RAN binding protein 2): ISO from ClinVar PMID:28492532
- Inppl1 (inositol polyphosphate phosphatase-like 1): IMP PMID:11343120
- Lztr1 (leucine-zipper-like transcriptional regulator, 1): ISO from ClinVar PMID:24362817
- Bicd2 (BICD cargo adaptor 2): ISO from ClinVar PMID:25741868
- Hecw2 (HECT, C2 and WW domain containing E3 ubiquitin protein ligase 2): ISO from ClinVar PMID:25741868
- Slc35a2 (solute carrier family 35 (UDP-galactose transporter), member A2): ISO from ClinVar PMID:25741868
- Gys2 (glycogen synthase 2): ISO from ClinVar PMID:16199547
- Dnmt3a (DNA methyltransferase 3A): ISO from ClinVar PMID:25741868
- Efhc1 (EF-hand domain (C-terminal) containing 1): ISO from ClinVar PMID:28492532
- Sptb (spectrin beta, erythrocytic): ISO from ClinVar PMID:25741868
- Fah (fumarylacetoacetate hydrolase): ISO from ClinVar PMID:11278491
- Agl (amylo-1,6-glucosidase, 4-alpha-glucanotransferase): ISO from ClinVar PMID:25741868
- Pura (purine rich element binding protein A): ISO from ClinVar PMID:25741868
- Galt (galactose-1-phosphate uridyl transferase): ISO from ClinVar PMID:10070616

Genes annotated directly: ISO from ClinVar (8):
Chchd4, Cyp11a1, Nckap1, Prr12, Slc30a9, Taf1, Uqcrc1, Wnt7a

Further genes annotated to more specific terms (51):
- Trio (triple functional domain (PTPRF interacting))
- Hmbs (hydroxymethylbilane synthase)
- Wac (WW domain containing adaptor with coiled-coil)
- Cit (citron)
- Cacna1d (calcium channel, voltage-dependent, L type, alpha 1D subunit)
- Cpt2 (carnitine palmitoyltransferase 2)
- Dnhd1 (dynein heavy chain domain 1)
- Nars2 (asparaginyl-tRNA synthetase 2 (mitochondrial)(putative))
- Zbtb18 (zinc finger and BTB domain containing 18)
- Pomp (proteasome maturation protein)
- Usp9x (ubiquitin specific peptidase 9, X chromosome)
- Rint1 (RAD50 interactor 1)
- Psmb9 (proteasome (prosome, macropain) subunit, beta type 9 (large multifunctional peptidase 2))
- Dyrk1a (dual-specificity tyrosine phosphorylation regulated kinase 1a)
- Magel2 (MAGE family member L2)
- Trip11 (thyroid hormone receptor interactor 11)
- Btk (Bruton agammaglobulinemia tyrosine kinase)
- Iqsec2 (IQ motif and Sec7 domain 2)
- Hadhb (hydroxyacyl-CoA dehydrogenase trifunctional multienzyme complex subunit beta)
- Gh (growth hormone)
- Yars1 (tyrosyl-tRNA synthetase 1)
- Tbc1d4 (TBC1 domain family, member 4)
- Vars2 (valyl-tRNA synthetase 2, mitochondrial)
- Crebbp (CREB binding protein)
- Kcnt2 (potassium channel, subfamily T, member 2)
- Padi3 (peptidyl arginine deiminase, type III)
- Kmt2e (lysine (K)-specific methyltransferase 2E)
- Ugp2 (UDP-glucose pyrophosphorylase 2)
- Tanc2 (tetratricopeptide repeat, ankyrin repeat and coiled-coil containing 2)
- Ezh1 (enhancer of zeste 1 polycomb repressive complex 2 subunit)
- Npc1 (NPC intracellular cholesterol transporter 1)
- Raf1 (Raf1 proto-oncogene, serine/threonine kinase)
- Zfx (zinc finger protein X-linked)
- Gpc3 (glypican 3)
- Ep300 (E1A binding protein p300)
- Cpt1a (carnitine palmitoyltransferase 1a, liver)
- Slc16a1 (solute carrier family 16 (monocarboxylic acid transporters), member 1)
- Naa15 (N(alpha)-acetyltransferase 15, NatA auxiliary subunit)
- Slc25a36 (solute carrier family 25, member 36)
- Col12a1 (collagen, type XII, alpha 1)
- Dnmt1 (DNA methyltransferase 1)
- Asxl2 (ASXL transcriptional regulator 2)
- Hfe (homeostatic iron regulator)
- Mast3 (microtubule associated serine/threonine kinase 3)
- Wars2 (tryptophanyl tRNA synthetase 2 (mitochondrial))
- Camk2b (calcium/calmodulin-dependent protein kinase II, beta)
- Gatad2b (GATA zinc finger domain containing 2B)
- Ttc7 (tetratricopeptide repeat domain 7)
- Phip (pleckstrin homology domain interacting protein)
- Pigq (phosphatidylinositol glycan anchor biosynthesis, class Q)
- Hadh (hydroxyacyl-Coenzyme A dehydrogenase)

Disease: hypoglycemia
A glucose metabolism disease that is characterized by abnormally low levels of blood glucose.
Identifier: DOID:9993
Synonyms: Fasting Hypoglycemia; hypoglycaemia; Postabsorptive Hypoglycemia; Postprandial Hypoglycemia; Reactive Hypoglycemia
Parent terms: is a endocrine pancreas disease; is a glucose metabolism disease
Child terms with annotated genes: adrenocorticotropic hormone deficiency (2); HMG-CoA synthase 2 deficiency (1); carnitine palmitoyltransferase I deficiency (2); leucine-sensitive hypoglycemia of infancy (1); hypoinsulinemic hypoglycemia with hemihypertrophy (1); hyperinsulinemic hypoglycemia (16); Neonatal Hypoglycemia, Simulating Foetopathia Diabetica (44); Carnitine Palmitoyltransferase II Deficiency, Infantile (1)
